Organism: Rattus norvegicus
Source: PathWhiz, Enrichment Map gene sets
Note: members projected from human orthologs

Genes (10):
Abcd1, Abcd2, Acsl1, Cpt2, Crat, Crot, Pex11g, Pex13, Pex14, Slc25a20

Pathway: Adrenoleukodystrophy, X-Linked
Identifier: PW000492
